Organism: Homo sapiens
Source: MSigDB 2026.2.Hs, GO biological process

Members (15):
IFNAR1 IFNG IFNLR1 IL10RB IL4 ISCU NUPR1 OAS1 OPN3 PARK7 PINK1 PRELID1 SIRT3 SURMIR VCP

Gene list: GOBP_POSITIVE_REGULATION_OF_CELLULAR_RESPIRATION
positive regulation of cellular respiration
Exact source: GO:1901857
